Organism: Homo sapiens
Source: miEAA, GO Annotations indirect mature

microRNAs (146):
hsa-miR-107, hsa-miR-10a-5p, hsa-miR-124-3p, hsa-miR-1246, hsa-miR-1267, hsa-miR-1270, hsa-miR-1271-3p, hsa-miR-1321, hsa-miR-1343-3p, hsa-miR-143-5p, hsa-miR-145-5p, hsa-miR-148a-3p, hsa-miR-155-5p, hsa-miR-15a-5p, hsa-miR-16-5p, hsa-miR-17-5p, hsa-miR-183-5p, hsa-miR-186-5p, hsa-miR-192-5p, hsa-miR-19b-3p, hsa-miR-21-5p, hsa-miR-2113, hsa-miR-214-5p, hsa-miR-215-5p, hsa-miR-224-3p,
hsa-miR-2355-5p, hsa-miR-24-3p, hsa-miR-2467-3p, hsa-miR-2682-3p, hsa-miR-26a-5p, hsa-miR-26b-5p, hsa-miR-298, hsa-miR-29a-3p, hsa-miR-29b-3p, hsa-miR-29c-3p, hsa-miR-302a-3p, hsa-miR-302b-3p, hsa-miR-302c-3p, hsa-miR-302d-3p, hsa-miR-302e, hsa-miR-30a-3p, hsa-miR-30c-1-3p, hsa-miR-30c-2-3p, hsa-miR-30d-3p, hsa-miR-30e-3p, hsa-miR-3135a, hsa-miR-3152-5p, hsa-miR-3157-5p, hsa-miR-3158-5p, hsa-miR-3165,
hsa-miR-3173-3p, hsa-miR-3192-5p, hsa-miR-3202, hsa-miR-324-5p, hsa-miR-328-3p, hsa-miR-335-3p, hsa-miR-335-5p, hsa-miR-339-5p, hsa-miR-3678-3p, hsa-miR-3689d, hsa-miR-372-3p, hsa-miR-373-3p, hsa-miR-374c-5p, hsa-miR-375-3p, hsa-miR-3944-5p, hsa-miR-421, hsa-miR-4271, hsa-miR-4428, hsa-miR-4450, hsa-miR-4477b, hsa-miR-455-5p, hsa-miR-4683, hsa-miR-4690-3p, hsa-miR-4716-5p, hsa-miR-4725-3p,
hsa-miR-4726-3p, hsa-miR-4739, hsa-miR-4747-5p, hsa-miR-4756-5p, hsa-miR-491-5p, hsa-miR-5000-5p, hsa-miR-505-3p, hsa-miR-5196-5p, hsa-miR-519a-3p, hsa-miR-519b-3p, hsa-miR-519c-3p, hsa-miR-520a-3p, hsa-miR-520b-3p, hsa-miR-520c-3p, hsa-miR-520d-3p, hsa-miR-520e-3p, hsa-miR-522-3p, hsa-miR-541-3p, hsa-miR-550a-3-5p, hsa-miR-550a-5p, hsa-miR-550b-2-5p, hsa-miR-562, hsa-miR-5680, hsa-miR-5685, hsa-miR-5692a,
hsa-miR-6132, hsa-miR-620, hsa-miR-627-5p, hsa-miR-6510-5p, hsa-miR-653-5p, hsa-miR-654-5p, hsa-miR-655-3p, hsa-miR-6728-3p, hsa-miR-6731-5p, hsa-miR-6742-3p, hsa-miR-6748-3p, hsa-miR-6758-5p, hsa-miR-6769a-5p, hsa-miR-6769b-5p, hsa-miR-6780b-5p, hsa-miR-6781-3p, hsa-miR-6783-3p, hsa-miR-6783-5p, hsa-miR-6788-5p, hsa-miR-6792-5p, hsa-miR-6799-5p, hsa-miR-6836-3p, hsa-miR-6836-5p, hsa-miR-6844, hsa-miR-6851-5p,
hsa-miR-6852-5p, hsa-miR-6857-5p, hsa-miR-6878-5p, hsa-miR-6880-5p, hsa-miR-6891-5p, hsa-miR-7151-5p, hsa-miR-7159-5p, hsa-miR-7515, hsa-miR-769-5p, hsa-miR-7854-3p, hsa-miR-7856-5p, hsa-miR-8071, hsa-miR-8085, hsa-miR-9-5p, hsa-miR-924, hsa-miR-92a-2-5p, hsa-miR-92a-3p, hsa-miR-93-3p, hsa-miR-935, hsa-miR-939-3p, hsa-miR-99b-5p

microRNA set: amyloid-beta formation (GO:0034205)
